regulation of viral transcription
Rattus norvegicus, Gene Ontology annotations

Any process that modulates the frequency, rate or extent of the transcription of the viral genome.

Identifier: GO:0046782
Parent terms: is a regulation of viral process
Regulates: regulates viral transcription
Child terms with annotated genes: negative regulation of viral transcription (6); positive regulation of viral transcription (5)
Aspect: biological process
Evidence codes: IEA electronic annotation; ISO sequence orthology; ISS sequence or structural similarity

Genes annotated directly (1):
- Tarbp2 (Tarbp2 subunit of RISC loading complex): involved in, IEA; ISS; ISO

Further genes annotated to more specific terms (11):
- Hexim1 (HEXIM P-TEFb complex subunit 1)
- Sp100 (SP100 nuclear body protein)
- Pfn1 (profilin 1)
- Dhx9 (DExH-box helicase 9)
- Rsf1 (remodeling and spacing factor 1)
- Mdfic (MyoD family inhibitor domain containing)
- Larp7 (La ribonucleoprotein 7, transcriptional regulator)
- Map3k1 (mitogen-activated protein kinase kinase kinase 1)
- Ubp1 (upstream binding protein 1)
- Ifitm3 (interferon induced transmembrane protein 3)
- Zfp36 (zinc finger protein 36)
